Phenotype: metal resistance: increased (indium(3+))
Species: Saccharomyces cerevisiae S288C
Database: Saccharomyces Genome Database phenotype annotations
Parent terms: is a metal resistance: increased

Genes whose perturbation gives this phenotype (1):
- CKA2 (casein kinase 2 catalytic subunit CKA2): null, homozygous diploid, indium chloride (2.6mM) PMID:37193668
